# IRAK3 (interleukin 1 receptor associated kinase 3)

Organism: Homo sapiens
Source: KEA3, STRING.bind library
Content: physical partners from STRING

Interacting proteins (53):
A1BG-AS1, BIRC6, CASK, CD80, DLG5, GRID2IP, HSP90AA1, HSP90AB1, IGDCC3, IL1A, IL1B, IL1R1, IL1RAP, IRAK1, IRAK2, IRAK4, LNX1, MAGI3, MAP3K14, MIB1, MIB2, MYD88, NGF, NGFR, PATJ,
PDZD2, PDZRN3, PDZRN4, PELI1, PELI2, PELI3, REL, RNF151, RNF41, SGK3, TOLLIP, TRAF1, TRAF2, TRAF3, TRAF4, TRAF5, TRAF6, TRAF7, TRAP1, UBE2D1, UBE2D2, UBE2D3, UBE2D4, UBE2E1, UBE2E2,
UBE2E3, UBE2N, UBE2T
